Gene list: positive regulation of cholesterol transport
Species: Homo sapiens
Database: Harmonizome dataset GO Biological Process Annotations 2025
Description: Any process that activates or increases the frequency, rate or extent of the directed movement of cholesterol into, out of or within a cell, or between cells, by means of some agent such as a transporter or pore. (Gene Ontology, GO_0032376)
Link: http://amigo.geneontology.org/amigo/term/GO:0032376
Set type: biological process
Association: gene-biological process associations from curated gene annotations
Measurement: association by literature curation

Genes (29):
- ABCA12 (ATP binding cassette subfamily A member 12)
- ABCA13 (ATP binding cassette subfamily A member 13)
- ABCA3 (ATP binding cassette subfamily A member 3)
- ABCA5 (ATP binding cassette subfamily A member 5)
- ABCA7 (ATP binding cassette subfamily A member 7)
- ABCA8 (ATP binding cassette subfamily A member 8)
- ABCB4 (ATP binding cassette subfamily B member 4)
- ADIPOQ (adiponectin, C1Q and collagen domain containing)
- APOA1 (apolipoprotein A1)
- APOE (apolipoprotein E)
- C1D (C1D nuclear receptor corepressor)
- CAV1 (caveolin 1)
- CES1 (carboxylesterase 1)
- CETP (cholesteryl ester transfer protein)
- EEPD1 (endonuclease/exonuclease/phosphatase family domain containing 1)
- GPS2 (G protein pathway suppressor 2)
- LIPG (lipase G, endothelial type)
- NFKB1 (nuclear factor kappa B subunit 1)
- NR1H2 (nuclear receptor subfamily 1 group H member 2)
- NR1H3 (nuclear receptor subfamily 1 group H member 3)
- PLTP (phospholipid transfer protein)
- PON1 (paraoxonase 1)
- PPARG (peroxisome proliferator activated receptor gamma)
- PTCH1 (patched 1)
- RXRA (retinoid X receptor alpha)
- SIRT1 (sirtuin 1)
- SYCP2 (synaptonemal complex protein 2)
- TREM2 (triggering receptor expressed on myeloid cells 2)
- ZDHHC8 (zDHHC palmitoyltransferase 8)
